left-sided isomerism
Mus musculus (genes given as human orthologs), Harmonizome dataset MPO Gene-Phenotype Associations

anomaly in the asymmetry of the visceral paired organs (e.g. lungs) such that organs on the left and right side have the morphology normally seen on the left side of the body; this may also be associated with the presence of multiple spleens (Mammalian Phenotype Ontology, MP_0000542)

Link: http://www.informatics.jax.org/searches/Phat.cgi?id=MP:0000542
Set type: phenotype
Association: gene-phenotype associations from phenotyping studies of knockout mice
Measurement: association by various assays depending on phenotype

Genes (26):
ATMIN CCDC39 CCDC40 CEP290 CFC1 DAND5 DAW1 DNAAF3 DNAH11 DNAH5 DNAI1 DRC1 HHIP IFT140 IFT25 INVS LEFTY1 LEFTY2 MGRN1 MKS1 MNS1 PCSK6 PKD2 RPGRIP1L TBC1D32
ZIC3
